# Tropomodulin

Organism: Homo sapiens
Source: Harmonizome dataset InterPro Predicted Protein Domain Annotations
Set type: protein domain
Association: protein-protein domain associations by sequence similarity to domain signatures
Measurement: association by computational motif search

Genes (7):
- LMOD1 (leiomodin 1)
- LMOD2 (leiomodin 2)
- LMOD3 (leiomodin 3)
- TMOD1 (tropomodulin 1)
- TMOD2 (tropomodulin 2)
- TMOD3 (tropomodulin 3)
- TMOD4 (tropomodulin 4)

Link: https://www.ebi.ac.uk/interpro/entry/IPR004934
